GO term: guanyl ribonucleotide binding
Species: Escherichia coli K-12
Database: Gene Ontology annotations
Description: Binding to a guanyl ribonucleotide, any compound consisting of guanosine esterified with (ortho)phosphate or an oligophosphate at any hydroxyl group on the ribose moiety.
Identifier: GO:0032561
Parent terms: is a guanyl nucleotide binding; is a purine ribonucleotide binding
Child terms with annotated genes: GTP binding (36); GDP binding (7); cyclic-di-GMP binding (7); guanosine tetraphosphate binding (35)
Aspect: molecular function
Evidence codes: IDA direct assay; IEA electronic annotation

Genes annotated directly (3):
- yigZ (IMPACT family member YigZ): enables, IEA
- obgE (GTPase ObgE): enables, IDA PMID:19555460
- selB (selenocysteyl-tRNA-specific translation elongation factor): enables, IEA

Further genes annotated to more specific terms (64):
argK, bcsA, bcsE, bdcA, bipA, cadA, cmk, cobB, cysN, der, dksA, era, feoB, ffh, folC, folE, ftsY, ftsZ, fusA, gdhA, gnd, gpmA, gpt, gsk, guaB,
hflX, hpt, hypB, icd, IF-2, lepA, mcrB, mnmE, moaA, mobA, mobB, mpl, mukB, nfrB, pdeR, pfkA, pgk, pnp, ppnN, ppx, prfC, purA, purB, purC, purF,
rapZ, rdcA, rsgA, speC, tufA, tufB, upp, yajQ, ycgR, ychF, ycjX, yfjP, yihA, ykfA
